Pacsin1
Mus musculus, miEAA, miRTarBase mature

microRNAs (3):
- mmu-miR-129-5p
- mmu-miR-375-3p
- mmu-miR-669b-5p
